microRNA set: positive regulation of vascular endothelial growth factor receptor signaling pathway (GO:0030949)
Species: Rattus norvegicus
Database: miEAA, GO Annotations indirect mature

microRNAs (2):
- rno-miR-206-3p
- rno-miR-433-3p
